Pathway: Nalbuphine Action Pathway
Species: Homo sapiens
Database: SMPDB, Enrichment Map gene sets
Identifier: SMP0000691

Genes (31):
SCN1B, SLC6A2, ATP1A1, ATP1A3, PCSK2, POMC, KCND2, ATP1A2, CACNA1A, CACNA2D2, CHRNA4, SLC6A4, ADRA1A, DRD1, HTR1A, ATP1B4, ATP1B1, KCNIP2, ATP1B3, ATP1B2, CHRNB2, SLC6A3, CACNB1, OPRM1, ATP1A4,
OPRK1, GRIN3A, FXYD2, SCN10A, GRIN2A, GRIN1
